microRNA family (representative): cel-miR-357
Species: Caenorhabditis elegans
Database: TargetScan Worm 6.2
Method: predicted from conserved seed matches in 3' UTRs; 8mer sites are usually the strongest, then 7mer-m8 and 7mer-A1

Predicted targets with a conserved site (29):
- xpg-1 (XPG (Xeroderma Pigmentosum group G) DNA repair gene homolog)
- mca-3 (Calcium-transporting ATPase)
- mgrn-1 (RING-type E3 ubiquitin transferase)
- kcc-1 (K+/Cl-Cotransporter;Solute carrier family 12 member 6)
- lst-1 (Lateral signaling target 1 protein)
- C54D10.5 (G-protein coupled receptors family 1 profile domain-containing protein)
- mig-15 (Serine/threonine-protein kinase mig-15)
- nssp-66 (uncharacterized protein)
- C05B5.4 (uncharacterized protein)
- lsy-2 (Zinc finger protein lsy-2)
- unc-11 (Phosphatidylinositol-binding clathrin assembly protein unc-11)
- timp-1 (NTR domain-containing protein)
- hpx-2 (Heme peroxidase 2 light chain)
- ifd-1 (Intermediate filament protein ifd-1)
- fem-1 (Sex-determining protein fem-1)
- mtpn-1 (ANK_REP_REGION domain-containing protein)
- unc-70 (Spectrin beta chain)
- pst-1 (Adenosine 3'-phospho 5'-phosphosulfate transporter 1)
- sup-12 (RRM domain-containing protein)
- T06D8.9 (Store-operated calcium entry-associated regulatory factor)
- daf-12 (Nuclear hormone receptor HR3;Nuclear hormone receptor family member daf-12)
- C25E10.12 (UPF0046 protein C25E10.12)
- sax-7 (Fibronectin type-III domain-containing protein;Neuroglian)
- acs-13 (Long-chain-fatty-acid--CoA ligase)
- apm-3 (MHD domain-containing protein)
- rskn-2 (Putative ribosomal protein S6 kinase alpha-2;Ribosomal protein S6 kinase)
- egrh-1 (Early growth response factor homolog 1)
- chup-1 (Cholesterol uptake protein 1)
- atg-18 (Autophagy-related protein 18)
